Cell type: Hepatoblasts, Liver
Species: Homo sapiens
Database: ScType database
Tissue: Liver

Expressed markers (17):
- AFP (alpha fetoprotein)
- KRT8 (keratin 8)
- MET (MET proto-oncogene, receptor tyrosine kinase)
- KRT18 (keratin 18)
- HHEX (hematopoietically expressed homeobox)
- HNF4A (hepatocyte nuclear factor 4 alpha)
- PROX1 (prospero homeobox 1)
- MAP2K4 (mitogen-activated protein kinase kinase 4)
- GGT1 (gamma-glutamyltransferase 1)
- SMAD5 (SMAD family member 5)
- CEBPA (CCAAT enhancer binding protein alpha)
- ALB (albumin)
- CDH1 (cadherin 1)
- DLK1 (delta like non-canonical Notch ligand 1)
- HNF1B (HNF1 homeobox B)
- KRT14 (keratin 14)
- FOXM1 (forkhead box M1)
